Organism: Homo sapiens
Source: Probes & Drugs

Targets (13):
- ALK (ALK receptor tyrosine kinase): biochemical pActivity 7.68
- CLK1 (CDC like kinase 1): biochemical pActivity 5.72
- GAK (cyclin G associated kinase): biochemical pActivity 5.96
- IGF1R (insulin like growth factor 1 receptor): biochemical pActivity 6.12
- INSR (insulin receptor): biochemical pActivity 6.33
- INSRR (insulin receptor related receptor): biochemical pActivity 5.92
- LTK (leukocyte receptor tyrosine kinase): biochemical pActivity 7.54
- MAPK1 (mitogen-activated protein kinase 1): biochemical pActivity 5.54
- PTK2 (protein tyrosine kinase 2): biochemical pActivity 6.36
- PTK2B (protein tyrosine kinase 2 beta): biochemical pActivity 6.55
- TNK1 (tyrosine kinase non receptor 1): biochemical pActivity 5.58
- TNK2 (tyrosine kinase non receptor 2): biochemical pActivity 5.51
- TTK (TTK protein kinase): inhibitor; biochemical pActivity 6.44; cellular pActivity 6.19

Compound: MPS1-IN-1
